Transcription factor: ZBTB5 (zinc finger and BTB domain containing 5)
Species: Homo sapiens
Database: ChEA3 tissue library, breast
Content: genes co-expressed with the factor in samples of this tissue

Co-expressed genes (300):
GTF3C4, NEMP1, YTHDF3, CCDC134, RNF38, HTR1B, VCP, ZBTB21, MTFR1, PRKDC, MELK, OSBP, KDM1B, STT3A, HS2ST1, CLCN5, ICE1, ZNF883, DAG1, GPR180, DCAF12, GPR107, ZBTB33, PLAGL2, STT3B,
ISL2, ZBTB6, RC3H2, SPIN4, TOR1B, GANAB, ZIC5, MYBL1, IPMK, METTL13, PIGO, SMCR8, CNOT1, ATG5, RBM12, DDX31, FBXO34, FXR1, NUP153, RIMOC1, FIGNL1, PLEKHA8, OCRL, ZW10, TMX2P1,
CEP85, LAMP2, TFRC, CKAP5, UBXN2B, SOWAHD, TMLHE, ARMC1, RPL39P40, FOXG1, RBBP4, GSK3B, FKTN, POLR1E, ASXL1, TOPBP1, JADE3, CDC23, RTN3, ZNF112, CANX, HCFC2, MBTPS2, DCAF1, PHF6,
RACGAP1, ZCCHC3, PIK3R4, ZNF569, GNPDA1, UNC13B, PURB, RP11-598P20.3, TRIM32, HNRNPA1P16, HBS1L, RAD21, MMGT1, RP11-15K19.2, KIF24, RSPO2, CCNJ, RANBP6, RNGTT, FANCG, CD70, SPIN1, FUBP1, KPNA1, UBE4B,
QSER1, ZFP91, WRAP53, CHUK, GGH, DHX9, MTMR1, DNAJB11, PLAA, UHMK1, PAFAH1B1, UBQLN1, CBX5, CKAP2, NUP160, NKRF, PARS2, HDAC2, TTK, TTI1, API5, EXOC8, ZIC2, SCML2, BUB1B,
RBM12B, NUS1, DLL3, DNAJC13, IFNA20P, OTX1, POLA1, CSNK2A1, CCDC6, CCT6A, HSP90AA1, DONSON, SUZ12, FOXE1, C5orf34, MED14, TMED5, TPX2, CDC25B, HNRNPR, THUMPD3, SIGMAR1, ARHGAP19, ZNF354C, SIRT4,
CRYBA1, ZFP69B, IARS1, STIL, PRPF8, PSMD5, GOLPH3, RPS15AP36, FBXW2, ACTL6A, GLE1, OLFM1, GPSM2, WAPL, LMNB1, ATP13A3, MIER3, TLE4, G3BP1, URB2, DIP2B, KDELR2, GBA1, OTUD6B, TTC13,
FAF2, NUP205, C21orf91, DNAJA1, YARS1, ZBTB39, CDCA2, LATS1, DPAGT1, CLP1, PARG, COPB2, ARL5B, RP11-27I1.4, FBXO30, ZNF35, NCBP1, ZNF146, KPNA4, HROB, PPAT, STAM, ATP2A2, AIFM1, PANK3,
GFM1, LARP1, CS, ADAM9, CALR, MCM4, ERLIN1, SCD, MFAP3, MID1, GNE, YES1, RLF, EIF4G1, WDCP, KDM3A, CAPRIN1, UBQLN4, C1GALT1C1, TMX2, OBI1, HSPA9, GMPS, RP11-248C1.4, XPO5,
DOLPP1, HLTF, PRKCI, SPRTN, AREL1, INA, FAM199X, USP2, ZBED4, HNRNPCP7, USP24, IPO8, SIM1, OTULIN, TOR1A, HOXC10, GART, CCDC121, FUBP3, UBP1, FOXJ3, RPN2, UNC119B, PTPRK, ZNF286A,
DYRK2, TJP2, POGK, RP11-258C19.4, RNMT, NCAPD3, RP3-468K18.6, HEATR1, B4GAT1, HNRNPU, AIMP2, DEPDC1, METTL18, SACK1D, C8orf88, ZNF184, AL022067.1, CHORDC1, PRRC1, ACAP2, PURG, RP11-404P21.9, MAPRE1, CNOT6, ARL6IP1,
RP11-611L7.2, RLIM, PLS1, ELP1, TCEA1P4, LAMP1, TM9SF4, SLC10A4, TWNK, TAF2, NLN, SLC39A9, ENO4, LARS1, ZMYM1, NDC1, MSH2, HDAC1, GAS2L3, TCEA1, MAK16, PREP, PTGES3, TRIM60P18, MAP3K7
